Gene list: PMC6547541-13059 2019 1713 MOESM2 ESM.xlsx-Betw DN-Unnamed 46
Species: Homo sapiens
Database: Enrichr library Rummagene signatures
Study: PMC6547541
Set type: gene sets mined from supplementary tables of open-access papers
Resource: https://rummagene.com/

Labelled down (109):
- GATA2 (GATA binding protein 2)
- HCFC1 (host cell factor C1)
- HEYL (hes related family bHLH transcription factor with YRPW motif like)
- HIF1A (hypoxia inducible factor 1 subunit alpha)
- HMG20B (high mobility group 20B)
- IGF2 (insulin like growth factor 2)
- IRF5 (interferon regulatory factor 5)
- JUN (Jun proto-oncogene, AP-1 transcription factor subunit)
- KHSRP (KH-type splicing regulatory protein)
- LAMA2 (laminin subunit alpha 2)
- LMNA (lamin A/C)
- LMO4 (LIM domain only 4)
- LSM14A (LSM14A mRNA processing body assembly factor)
- LUC7L2 (LUC7 like 2, pre-mRNA splicing factor)
- MAP3K5 (mitogen-activated protein kinase kinase kinase 5)
- MECP2 (methyl-CpG binding protein 2)
- MED1 (mediator complex subunit 1)
- MED12 (mediator complex subunit 12)
- MICAL2 (microtubule associated monooxygenase, calponin and LIM domain containing 2)
- MNT (MAX network transcriptional repressor)
- MRTFA (myocardin related transcription factor A)
- MTA2 (metastasis associated 1 family member 2)
- MUC1 (mucin 1, cell surface associated)
- MYBBP1A (MYB binding protein 1a)
- MYD88 (MYD88 innate immune signal transduction adaptor)
- NAALADL2 (N-acetylated alpha-linked acidic dipeptidase like 2)
- NEUROD1 (neuronal differentiation 1)
- NFE2L2 (NFE2 like bZIP transcription factor 2)
- NFKB2 (nuclear factor kappa B subunit 2)
- NME1-NME2 (NME1-NME2 readthrough)
- NME2 (NME/NM23 nucleoside diphosphate kinase 2)
- NME2P1 (NME2 pseudogene 1)
- NOSTRIN (nitric oxide synthase trafficking)
- NR1H2 (nuclear receptor subfamily 1 group H member 2)
- NR1H4 (nuclear receptor subfamily 1 group H member 4)
- NSD3 (nuclear receptor binding SET domain protein 3)
- NUCLEOLIN (nucleolin multifunctional protein)
- NUP88 (nucleoporin 88)
- PAWR (pro-apoptotic WT1 regulator)
- PIGS (phosphatidylinositol glycan anchor biosynthesis class S)
- PIH1D1 (PIH1 domain containing 1)
- PIM1 (Pim-1 proto-oncogene, serine/threonine kinase)
- PINK1 (PTEN induced kinase 1)
- PIP4P2 (phosphatidylinositol-4,5-bisphosphate 4-phosphatase 2)
- PIR (pirin)
- PIWIL2 (piwi like RNA-mediated gene silencing 2)
- PPM1G (protein phosphatase, Mg2+/Mn2+ dependent 1G)
- PRKAR1A (protein kinase cAMP-dependent type I regulatory subunit alpha)
- PRKRA (protein activator of interferon induced protein kinase EIF2AK2)
- PRLR (prolactin receptor)
- PROSER1 (proline and serine rich 1)
- PRRX1 (paired related homeobox 1)
- PSMB10 (proteasome 20S subunit beta 10)
- PSMD3 (proteasome 26S subunit, non-ATPase 3)
- PSMD7 (proteasome 26S subunit, non-ATPase 7)
- PTRH2 (peptidyl-tRNA hydrolase 2)
- RAB11B (RAB11B, member RAS oncogene family)
- RAB2A (RAB2A, member RAS oncogene family)
- RAB6A (RAB6A, member RAS oncogene family)
- RAB6C (RAB6C, member RAS oncogene family)
- RAB6D (RAB6D, member RAS oncogene family)
- RHOG (ras homolog family member G)
- RNF40 (ring finger protein 40)
- RUNX1 (RUNX family transcription factor 1)
- RUVBL2 (RuvB like AAA ATPase 2)
- SAV1 (salvador family WW domain containing protein 1)
- SDF4 (stromal cell derived factor 4)
- SEMA3E (semaphorin 3E)
- SFRP5 (secreted frizzled related protein 5)
- SHROOM3 (shroom family member 3)
- SIRT7 (sirtuin 7)
- SIX2 (SIX homeobox 2)
- SKP1 (S-phase kinase associated protein 1)
- SLC9A1 (solute carrier family 9 member A1)
- SMAD1 (SMAD family member 1)
- SMAD6 (SMAD family member 6)
- SMARCA4 (SWI/SNF related BAF chromatin remodeling complex subunit ATPase 4)
- SMARCD1 (SWI/SNF related BAF chromatin remodeling complex subunit D1)
- SMG5 (SMG5 nonsense mediated mRNA decay factor)
- SMO (smoothened, frizzled class receptor)
- SOD2 (superoxide dismutase 2)
- SPOP (speckle type BTB/POZ protein)
- SPPL3 (signal peptide peptidase like 3)
- SREBF2 (sterol regulatory element binding transcription factor 2)
- TAPBP (TAP binding protein)
- TBL1X (transducin beta like 1 X-linked)
- TBL1Y (transducin beta like 1 Y-linked)
- TCF3 (transcription factor 3)
- TCIRG1 (T cell immune regulator 1, ATPase H+ transporting V0 subunit a3)
- THUMPD3 (THUMP domain 3 tRNA guanosine methyltransferase)
- TNIP1 (TNFAIP3 interacting protein 1)
- TP53INP2 (tumor protein p53 inducible nuclear protein 2)
- TRAF7 (TNF receptor associated factor 7)
- TRIM31 (tripartite motif containing 31)
- TRIM32 (tripartite motif containing 32)
- TRPV4 (transient receptor potential cation channel subfamily V member 4)
- TUBB4A (tubulin beta 4A class IVa)
- USP16 (ubiquitin specific peptidase 16)
- VPS72 (vacuolar protein sorting 72 homolog)
- WWC1 (WW and C2 domain containing 1)
- YWHAQ (tyrosine 3-monooxygenase/tryptophan 5-monooxygenase activation protein theta)
- ZBTB7A (zinc finger and BTB domain containing 7A)
- ZC3H12A (zinc finger CCCH-type containing 12A)
- ZMIZ2 (zinc finger MIZ-type containing 2)
- ZNF205 (zinc finger protein 205)
- ZNF207 (zinc finger protein 207)
- ZNF219 (zinc finger protein 219)
- ZNF593 (zinc finger protein 593)
- ZP1 (zona pellucida glycoprotein 1)
